Organism: Homo sapiens
Source: Enrichr library PheWeb 2019
Set type: genes mapped to variants associated with a trait
Resource: http://pheweb.sph.umich.edu/

Genes (21):
- AL050303.1
- BDH1 (3-hydroxybutyrate dehydrogenase 1)
- BRINP2 (BMP/retinoic acid inducible neural specific 2)
- CNKSR3 (CNKSR family member 3)
- FYCO1 (FYVE and coiled-coil domain autophagy adaptor 1)
- KCNH5 (potassium voltage-gated channel subfamily H member 5)
- KCNQ5 (potassium voltage-gated channel subfamily Q member 5)
- LEKR1 (leucine, glutamate and lysine rich 1)
- MIR1-1HG (MIR1-1 host gene)
- MTR (5-methyltetrahydrofolate-homocysteine methyltransferase)
- OPCML (opioid binding protein/cell adhesion molecule like)
- PDXK (pyridoxal kinase)
- PTPRD (protein tyrosine phosphatase receptor type D)
- RP11-181C3.1
- RP11-257K9.8
- SHROOM3 (shroom family member 3)
- SYNPR (synaptoporin)
- TBC1D4 (TBC1 domain family member 4)
- UBR5 (ubiquitin protein ligase E3 component n-recognin 5)
- ZFHX4 (zinc finger homeobox 4)
- ZNF320 (zinc finger protein 320)

Gene set: Vaginitis and vulvovaginitis
